# Factor X deficiency

Organism: Homo sapiens
Source: Enrichr library Rare Diseases GeneRIF ARCHS4 Predictions
Set type: genes associated with a disease
Resource: https://www.ncbi.nlm.nih.gov/gene/about-generif

Genes (200):
PEX39, SERPINF2, CIMAP1B, OR6L2P, SERPINA4, AMDHD1, ORM2, ACP4, LRRC24, APOC4, C5, APOE, ACSM2B, HNF4A, SERPINA10, ABCB4, IFFO1, MLXIPL, MBL2, A1BG, APOA2, ITIH4, CYP2C8, SAA4, UGT2B7,
KNG1, GC, ORM1, C3, C2orf72, SERPINC1, MST1, RAB11FIP3, AMBP, CFI, ARG1, UROC1, GCKR, MASP2, CPN1, APOC4-APOC2, HGFAC, AHSG, FTCD, BEST1, NTN3, ITIH3, HP, CYP8B1, SEMA4G,
CYP2E1, HPX, GJB1, ITIH2, ASGR2, RCE1, HPN, ANGPTL3, DPYS, SARDH, MAT1A, APOC2, MTND4P20, F2, ARHGDIA, GLYCTK, GCGR, ITIH1, APOA5, PIPOX, ACSM2A, FZR1, SERPINA5, APOC3, F11,
AKR1C4, CRYAA, FGB, SLC2A2, LENEP, PON1, ALDH4A1, SLC22A7, ALB, CFHR2, FMO3, SERPINA11, CFB, GNMT, SLC25A47, HSD17B6, APOM, AC236040.1, ADH1A, APOC1, BHMT2, UGT1A4, BAAT, APOF, CYP4A22,
TMPRSS6, HYAL1, RBP4, ANGPTL8, TM4SF5, F5, ABCG5, TAT, UGT2B4, HPD, MST1P2, C4BPA, CPB2, POR, SMLR1, ACSM5, CFHR5, ADH4, ANG, GYS2, C8G, UGT2B10, F9, C3P1, FMO5,
WFIKKN1, RP4-608O15.3, CYP27A1, PLG, ASGR1, C4A, PRODH2, SLC22A1, SERPING1, PAH, C6, AGT, GSTT1, CFHR1, F12, C8A, PGLYRP2, HPR, NR0B2, VTN, RTEL1-TNFRSF6B, INHBC, CYP4A11, CYP2C9, APOH,
ZNF446, SLC10A1, COX20, SEC16B, SERPIND1, CIMAP1A, DMPK, FGL1, C8B, SERPINA1, HAO1, SDS, C2, G6PC1, SLCO1B1, PCSK6, AJM1, HGD, ACOX2, ADH6, IGFALS, HRG, FGA, HAO2, FGG,
F13B, RGN, KAZALD1, TIGD5, SLC38A3, E4F1, TMEM176A, ABCC6, CYP2D6, KLB, PROC, ABCG8, FETUB, CFHR3, A1CF, SERPINA7, AGXT, AFM, OTC, APCS, SLC13A5, TMEM176B, TF, TFR2, PROZ
